SLC6A1
Homo sapiens, miEAA, NPInter mature

microRNAs (117):
hsa-miR-1193, hsa-miR-1205, hsa-miR-1226-3p, hsa-miR-124-3p, hsa-miR-1246, hsa-miR-128-3p, hsa-miR-1303, hsa-miR-130a-3p, hsa-miR-132-3p, hsa-miR-1323, hsa-miR-135a-3p, hsa-miR-137-3p, hsa-miR-145-3p, hsa-miR-146a-3p, hsa-miR-146b-3p, hsa-miR-16-1-3p, hsa-miR-182-3p, hsa-miR-195-3p, hsa-miR-1976, hsa-miR-2054, hsa-miR-20a-3p, hsa-miR-2113, hsa-miR-212-3p, hsa-miR-214-3p, hsa-miR-216a-3p,
hsa-miR-217-5p, hsa-miR-218-1-3p, hsa-miR-218-2-3p, hsa-miR-23a-3p, hsa-miR-23b-3p, hsa-miR-25-3p, hsa-miR-26b-3p, hsa-miR-27a-3p, hsa-miR-27b-3p, hsa-miR-28-3p, hsa-miR-29a-3p, hsa-miR-302f, hsa-miR-3121-3p, hsa-miR-3123, hsa-miR-3139, hsa-miR-3145-3p, hsa-miR-3159, hsa-miR-3167, hsa-miR-3168, hsa-miR-32-3p, hsa-miR-323a-3p, hsa-miR-331-3p, hsa-miR-338-3p, hsa-miR-340-3p, hsa-miR-342-3p,
hsa-miR-362-3p, hsa-miR-363-3p, hsa-miR-367-3p, hsa-miR-3681-3p, hsa-miR-369-3p, hsa-miR-374c-5p, hsa-miR-376a-5p, hsa-miR-376c-3p, hsa-miR-410-3p, hsa-miR-412-3p, hsa-miR-4251, hsa-miR-4255, hsa-miR-4271, hsa-miR-4273, hsa-miR-4277, hsa-miR-4292, hsa-miR-4303, hsa-miR-432-3p, hsa-miR-4324, hsa-miR-4329, hsa-miR-4458, hsa-miR-448, hsa-miR-449c-3p, hsa-miR-4500, hsa-miR-450b-3p,
hsa-miR-466, hsa-miR-490-3p, hsa-miR-492, hsa-miR-495-3p, hsa-miR-500a-3p, hsa-miR-500b-5p, hsa-miR-501-3p, hsa-miR-505-3p, hsa-miR-509-3-5p, hsa-miR-509-3p, hsa-miR-518a-3p, hsa-miR-518e-3p, hsa-miR-519a-3p, hsa-miR-519b-3p, hsa-miR-519c-3p, hsa-miR-522-3p, hsa-miR-523-3p, hsa-miR-527, hsa-miR-541-3p, hsa-miR-548p, hsa-miR-556-3p, hsa-miR-580-3p, hsa-miR-581, hsa-miR-586, hsa-miR-591,
hsa-miR-605-5p, hsa-miR-609, hsa-miR-610, hsa-miR-628-3p, hsa-miR-655-3p, hsa-miR-656-3p, hsa-miR-665, hsa-miR-6807-3p, hsa-miR-708-3p, hsa-miR-873-5p, hsa-miR-876-3p, hsa-miR-877-3p, hsa-miR-890, hsa-miR-92a-1-5p, hsa-miR-92b-3p, hsa-miR-939-5p, hsa-miR-98-5p
